# abnormal circulating insulin-like growth factor i level

Organism: Mus musculus (genes given as human orthologs)
Source: Harmonizome dataset MPO Gene-Phenotype Associations
Set type: phenotype
Association: gene-phenotype associations from phenotyping studies of knockout mice
Measurement: association by various assays depending on phenotype

anomalous blood concentration of this polypeptide hormone with growth-regulating, insulin-like, and mitogenic activities (Mammalian Phenotype Ontology, MP_0004700)

Genes (51):
- CDO1 (cysteine dioxygenase type 1)
- DRD2 (dopamine receptor D2)
- DUOX2 (dual oxidase 2)
- ERCC1 (ERCC excision repair 1, endonuclease non-catalytic subunit)
- ESR1 (estrogen receptor 1)
- ESR2 (estrogen receptor 2)
- FGF21 (fibroblast growth factor 21)
- FOXL2 (forkhead box L2)
- FTO (FTO alpha-ketoglutarate dependent dioxygenase)
- GALC (galactosylceramidase)
- GHR (growth hormone receptor)
- GHRH (growth hormone releasing hormone)
- GHRHR (growth hormone releasing hormone receptor)
- GHSR (growth hormone secretagogue receptor)
- GPER1 (G protein-coupled estrogen receptor 1)
- HNF1A (HNF1 homeobox A)
- HTR2C (5-hydroxytryptamine receptor 2C)
- IGF1 (insulin like growth factor 1)
- IL1R1 (interleukin 1 receptor type 1)
- ITPRID2 (ITPR interacting domain containing 2)
- LHX3 (LIM homeobox 3)
- LIF (LIF interleukin 6 family cytokine)
- MARK2 (microtubule affinity regulating kinase 2)
- MBD5 (methyl-CpG binding domain protein 5)
- MEX3C (mex-3 RNA binding family member C)
- MTOR (mechanistic target of rapamycin kinase)
- NCOA3 (nuclear receptor coactivator 3)
- NPY2R (neuropeptide Y receptor Y2)
- NPY6RP (neuropeptide Y receptor Y6, pseudogene)
- OPA3 (outer mitochondrial membrane lipid metabolism regulator OPA3)
- PDYN (prodynorphin)
- PTPRS (protein tyrosine phosphatase receptor type S)
- PYY (peptide YY)
- RASGRF1 (Ras protein specific guanine nucleotide releasing factor 1)
- RIMS2 (regulating synaptic membrane exocytosis 2)
- SAFB (scaffold attachment factor B)
- SIRT6 (sirtuin 6)
- SLC13A1 (solute carrier family 13 member 1)
- SLC39A14 (solute carrier family 39 member 14)
- SMPD3 (sphingomyelin phosphodiesterase 3)
- SOCS2 (suppressor of cytokine signaling 2)
- SPR (sepiapterin reductase)
- STAT3 (signal transducer and activator of transcription 3)
- STAT5B (signal transducer and activator of transcription 5B)
- SUCO (SUN domain containing ossification factor)
- THRA (thyroid hormone receptor alpha)
- THRB (thyroid hormone receptor beta)
- TP53 (tumor protein p53)
- TPH2 (tryptophan hydroxylase 2)
- TUT4 (terminal uridylyl transferase 4)
- ZMPSTE24 (zinc metallopeptidase STE24)

Link: http://www.informatics.jax.org/searches/Phat.cgi?id=MP:0004700
